Organism: Homo sapiens
Source: miEAA, NPInter mature

microRNAs (7):
- hsa-miR-149-3p
- hsa-miR-23a-3p
- hsa-miR-328-3p
- hsa-miR-615-3p
- hsa-miR-744-3p
- hsa-miR-760
- hsa-miR-877-3p

microRNA set: FKBP4
